# NOG2

Organism: Saccharomyces cerevisiae
Source: YeastEnrichr library PPI Hubs BioGRID 2018
Set type: interaction partners of the named gene

Genes (123):
AFG2, ALB1, ARP3, ARX1, BRR2, BUD20, CGR1, CIC1, CLU1, CRM1, CSE4, DBP6, DHH1, DRS1, DSN1, ECM1, ERB1, FIN1, HAS1, HHT1, HHT2, HSP104, IPI1, IPI3, ITS2-1,
JJJ1, LOC1, LSM1, LSM8, MAK21, MMS22, MRT4, MTR4, NOC2, NOC4, NOG1, NOP15, NOP2, NOP53, NOP7, NSA2, NUG1, NUP116, ORC1, PAT1, PRP11, PRP21, PRP43, PRP8, PUF2,
PUF6, RDN25-1, RDN25-2, RDN5-2, RDN58-1, REA1, RIX1, RLP24, RLP7, RPC82, RPF2, RPL10, RPL11A, RPL13A, RPL14A, RPL15A, RPL16A, RPL17A, RPL17B, RPL18A, RPL18B, RPL19A, RPL20A, RPL21A, RPL22A,
RPL23A, RPL23B, RPL24A, RPL25, RPL26A, RPL27A, RPL28, RPL2A, RPL3, RPL30, RPL31A, RPL32, RPL33A, RPL34A, RPL35A, RPL36A, RPL37A, RPL38, RPL39, RPL43A, RPL43B, RPL4A, RPL4B, RPL5, RPL6A,
RPL7A, RPL7B, RPL8A, RPL8B, RPL9A, RPN11, RPP0, RRP17, RRS1, RSA4, RVB2, SDA1, SMB1, SNU66, SPB4, SSA2, SSB2, STM1, TIF6, VAM6, YBL028C, YKU80, YLR456W
